Glucose
Mus musculus, miEAA, SM2miR mature

microRNAs (6):
mmu-miR-484, mmu-miR-107-3p, mmu-miR-296-5p, mmu-miR-690, mmu-miR-124-3p, mmu-miR-30d-5p
